Gene set: GOBP_GROOMING_BEHAVIOR
Species: Homo sapiens
Database: MSigDB 2026.2.Hs, GO biological process
Description: grooming behavior
Exact source: GO:0007625

Members (8):
AVP AVPR1A CNTNAP4 DLG4 NMU OXT QRFP SLC1A1
